Organism: Homo sapiens
Source: DisGeNET, all sources
Class: Disease or Syndrome

Score 0.3 or more (11):
AR, LEP, CCK, MPDZ, CYP19A1, NQO1, GSTM1, NGF, KDM4C, MALAT1, GLUL

Score 0.1 to 0.3 (1):
- SORCS2 (sortilin related VPS10 domain containing receptor 2)

Score below 0.1, mostly text-mined (55):
SLC6A3 BDNF CRH DRD2 SLC6A4 APOE DBH FKBP5 GRIN1 GRIN2B NPY POMC CCL2 ACACA ADH1B AKT1 TSPO CAT CCKAR COMT GAD1 GATA4 GH1 NR3C1 GRM5
HDAC2 HTR2C IL6 KRT18 LBP MAOA NQO2 NPY1R NPY2R NPY5R CFP PIK3CA PIK3CB PIK3CD PIK3CG PNOC PPARA PPARD PPARG SORT1 SLC6A2 SLC18A1 SNCA KCNQ4 ADIPOQ
BMS1 C1D PPARGC1A TMEM97 PNPLA3

Disease: Alcohol withdrawal syndrome
UMLS: C0236663
